GO term: larval somatic muscle development
Species: Drosophila melanogaster
Database: Gene Ontology annotations
Description: The process whose specific outcome is the progression of the larval somatic muscle over time, from its formation to the mature structure.
Identifier: GO:0007526
Parent terms: is a somatic muscle development; part of larval development
Aspect: biological process
Evidence codes: IEA electronic annotation; IEP expression pattern; IGI genetic interaction; IMP mutant phenotype

Genes annotated directly (56):
- pll (pelle): involved in, IMP PMID:9676200
- tum (tumbleweed): involved in, IMP PMID:35140224
- Kdm2 (Lysine demethylase 2): involved in, IEP PMID:25088419; IMP PMID:25088419
- pav (pavarotti): involved in, IGI with tum PMID:35140224
- His2A:CG33808 (histone H2A): involved in, IMP PMID:20220848
- Mef2 (Myocyte enhancer factor 2): involved in, IMP PMID:22899845
- Poxm (Pox meso): involved in, IMP PMID:17942482
- pyr (pyramus): involved in, IMP PMID:19515694
- His2A:CG33832 (histone H2A): involved in, IMP PMID:20220848
- ths (thisbe): involved in, IMP PMID:19515694
- spz (spatzle): involved in, IMP PMID:9676200
- Kdm5 (Lysine demethylase 5): involved in, IEP PMID:25088419; IMP PMID:25088419
- CG5800 (uncharacterized protein): involved in, IMP PMID:20220848
- Tl (Toll): involved in, IMP PMID:9676200
- nom (numerous disordered muscles): involved in, IEP PMID:25088419; IMP PMID:25088419
- Sin3A (Sin3A): involved in, IEP PMID:25088419; IMP PMID:25088419
- His2A:CG33820 (histone H2A): involved in, IMP PMID:20220848
- His2A:CG33829 (histone H2A): involved in, IMP PMID:20220848
- rhea (rhea): involved in, IMP PMID:20220848
- lola (longitudinals lacking): involved in, IEP PMID:25088419; IMP PMID:25088419; IEA
- His2A:CG31618 (histone H2A): involved in, IMP PMID:20220848
- ast (asteroid): involved in, IMP PMID:14602676
- polo (polo): involved in, IMP PMID:35140224
- His2A:CG33850 (histone H2A): involved in, IMP PMID:20220848
- His2A:CG33841 (histone H2A): involved in, IMP PMID:20220848
- His2A:CG33835 (histone H2A): involved in, IMP PMID:20220848
- Gug (Grunge): involved in, IEP PMID:25088419; IMP PMID:25088419
- akirin (akirin): involved in, IMP PMID:22396663
- His2A:CG33814 (histone H2A): involved in, IMP PMID:20220848
- His2A:CG33826 (histone H2A): involved in, IMP PMID:20220848
- His2A:CG33817 (histone H2A): involved in, IMP PMID:20220848
- EloB (Elongin B): involved in, IEP PMID:25088419; IMP PMID:25088419
- mir-92b (mir-92b stem loop): involved in, IMP PMID:22899845
- Alh (Alhambra): involved in, IEP PMID:25088419; IMP PMID:25088419
- eya (eyes absent): involved in, IMP PMID:19217429
- His2A:CG33838 (histone H2A): involved in, IMP PMID:20220848
- Gyc76C (Guanylyl cyclase at 76C): involved in, IMP PMID:23213443
- ens (ensconsin): involved in, IMP PMID:22425998
- ap (apterous): involved in, IMP PMID:21179520
- chn (charlatan): involved in, IEP PMID:25088419; IMP PMID:25088419
- His2A:CG33847 (histone H2A): involved in, IMP PMID:20220848
- skd (skuld): involved in, IEP PMID:25088419; IMP PMID:25088419
- tub (tube): involved in, IMP PMID:9676200
- Pkg21D (Protein kinase, cGMP-dependent at 21D): involved in, IMP PMID:23213443
- His2A:CG33823 (histone H2A): involved in, IMP PMID:20220848
- His2A:CG33844 (histone H2A): involved in, IMP PMID:20220848
- kn (knot): involved in, IMP PMID:22200594
- bsd (back seat driver): involved in, IMP PMID:35140224
- lms (lateral muscles scarcer): involved in, IMP PMID:21179520
- His2A:CG33865 (histone H2A): involved in, IMP PMID:20220848
- nau (nautilus): involved in, IMP PMID:22200594
- His2A:CG33862 (histone H2A): involved in, IMP PMID:20220848
- crp (cropped): involved in, IEP PMID:25088419; IMP PMID:25088419
- Stat92E (Signal-transducer and activator of transcription protein at 92E): involved in, IMP PMID:19217429
- Khc (Kinesin heavy chain): involved in, IMP PMID:22425998
- nsl1 (non-specific lethal 1): involved in, IMP PMID:20551180
